# CXXC1 (CXXC finger protein 1)

Organism: Homo sapiens
Source: ChEA3 tissue library, innate immunity
Content: genes co-expressed with the factor in samples of this tissue

Co-expressed genes (300):
MRPL2, POLR2E, INTS11, TMEM222, RHOT2, ALKBH6, DAGLB, KXD1, EIF3G, CSNK2B, ANKRD13D, ZBTB48, RPS6KB2, RANBP3, RPL8, SSNA1, DGUOK, ARHGEF1, PIH1D1, PRR13, CYBC1, EIF3D, C11orf98, PSMG3, ZFAND2B,
PSMC5, PHKG2, APEX2, TARBP2, ASCC2, ERGIC3, PMF1, RPL18, STXBP2, MRPL4, SHKBP1, NAA10, COPE, IRF3, PNKP, NDUFS3, TWF2, STRADA, MRPL38, RPUSD1, PUSL1, SLC61A1, CAPN10, ACD, TXN2,
SCNM1, UQCC3, RPP21, UBA52, TIMM17B, PSMD4, JTB, DNTTIP1, NAA60, CSK, TBL3, POLR2J4, POLR1H, ZNF511, SHARPIN, EEF1D, POLR2J, CNPY2, SIRT6, DPM2, SLC25A39, AIP, NDUFS8, PRELID1, OXA1L,
EXOSC5, DDX56, DNAJC4, GPS1, CD2BP2, MRPL11, UBL7, FLAD1, NDUFA13, ZNF580, KRTCAP2, SSU72, BCL2L12, ARPC4, RFXANK, B3GAT3, RPS15, ATP2A1, FAU, PMPCA, NELFE, LYPLA2, CIAO2B, RACK1, PNPLA2,
YIPF3, DEF6, TRPT1, RPL29, DOK1, HSF1, TRMT2A, TIMM13, TAF10, IGFLR1, NUP85, EIF2B4, BRMS1, COX6B1, SURF2, ATP5F1D, PEX11G, NDUFV1, MRPL20, PPP1R12C, FXYD5, C14orf119, TMEM86B, MAP1S, RPL27,
METTL26, OTUB1, RPL18A, PPP1R35, MRPL52, NOSIP, STYXL1, RWDD2B, LY6G5B, WASHC1, TXNRD2, ATG4B, MAEA, GLI4, POP7, NUDT22, RP11-793H13.10, RGS19, GMPPA, C19orf53, ARAF, ATP5MG, PRR14, PSMB3, EIF6,
FCHSD1, USP4, PSMB4, TADA3, CHKB, SRA1, PPP4C, PAXX, DDX41, SLC39A3, SPOUT1, MUTYH, TACC3, SCAND1, RABEP2, NADSYN1, MRPL21, PQBP1, EDF1, ARMC7, XAB2, RAB1B, LSM7, C19orf48P, TMUB1,
LYL1, NDUFB10, INO80E, SLX1A, ZFYVE19, PSTPIP1, CHCHD2, JAGN1, TOR2A, AUP1, RNASEK, C3orf62, SNRPB, GTF3C5, METTL17, MRPS11, MPG, MRPS34, TRAPPC3, MPST, TMEM256-PLSCR3, VPS28, MRPL34, NT5C, EIF3K,
ARF5, RNASEH2C, ZNF444, ERVK3-1, OXLD1, CTD-2192J16.15, MRPL51, CORO7, ZNF497, QTRT1, ATP5MF, NMRAL1, PAM16, TMEM179B, IDH3G, PDLIM7, ASPSCR1, POLR2I, NR2C2AP, OAZ1, WRAP53, BABAM1, MVB12A, PUF60, NDUFB11,
SPI1, KAT8, DDX28, ZNF668, C6orf136, RHOG, RBM42, C1orf50, CDK5RAP1, DEDD2, TMEM39B, CCDC12, MECR, PRPF31, LTO1, YJU2B, JMJD8, NDUFA11, EXOSC4, VRK3, RNF25, ILK, GET3, B4GALT7, CORO1A,
RHBDD3, NUBP2, AURKAIP1, LSM10, WDR83OS, TMEM265, RITA1, ABTB1, OR7E38P, SDHAF2, NOC4L, GPANK1, SUPT4H1, EDC4, ZFTRAF1, WAS, SSR2, NOL12, BAX, SSR4, NDUFA3, TOP3B, ZNF581, PARL, CRTC2,
ALG3, TUSC2, DNAJB12, ZDHHC12, RIN1, LMAN2, ARPC1B, SLC25A11, NEDD8, OGG1, ZNF692, ARRDC1, DENND1C, POLR1D, ANKDD1A, PSMF1, TBC1D22A, MRPS15, RPS10, SETD6, ZNF593, HPS1, EGLN2, EIF2B1, RPP30
